# guanine nucleotide transmembrane transporter activity

Organism: Candida albicans SC5314
Source: Gene Ontology annotations
Aspect: molecular function
Evidence codes: IBA biological aspect of ancestor

Enables the transfer of guanine nucleotides (GMP, GDP, and GTP) from one side of a membrane to the other.

Genes annotated directly (1):
- YHM1 (Yhm1p): enables, IBA

Identifier: GO:0001409
Parent terms: is a purine nucleotide transmembrane transporter activity
